# Melanoma A-375 BTO:0002806 2hrs 50cm 400to1200

Organism: Homo sapiens
Source: Enrichr library ProteomicsDB 2020
Set type: proteins with high abundance in a cell line or tissue by mass spectrometry
Resource: https://www.proteomicsdb.org/

Genes (146):
- ADAT1 (adenosine deaminase tRNA specific 1)
- AHDC1 (AT-hook DNA binding motif containing 1)
- AKT3 (AKT serine/threonine kinase 3)
- ALDH1A3 (aldehyde dehydrogenase 1 family member A3)
- AMACR (alpha-methylacyl-CoA racemase)
- AMOTL1 (angiomotin like 1)
- ANXA1 (annexin A1)
- ARHGAP39 (Rho GTPase activating protein 39)
- ATP5MF (ATP synthase membrane subunit f)
- BARD1 (BRCA1 associated RING domain 1)
- BCL7B (BAF chromatin remodeling complex subunit BCL7B)
- BCOR (BCL6 corepressor)
- BLTP3A (bridge-like lipid transfer protein family member 3A)
- BPNT2 (3'(2'), 5'-bisphosphate nucleotidase 2)
- C1QBP (complement C1q binding protein)
- CAPS (calcyphosine)
- CASZ1 (castor zinc finger 1)
- CBFA2T2 (CBFA2/RUNX1 partner transcriptional co-repressor 2)
- CGREF1 (cell growth regulator with EF-hand domain 1)
- CHPT1 (choline phosphotransferase 1)
- CMTM7 (CKLF like MARVEL transmembrane domain containing 7)
- CNPY2 (canopy FGF signaling regulator 2)
- COL4A2 (collagen type IV alpha 2 chain)
- COX17 (cytochrome c oxidase copper chaperone COX17)
- CRCP (CGRP receptor component)
- CSPG4 (chondroitin sulfate proteoglycan 4)
- CSPP1 (centrosome and spindle pole associated protein 1)
- CTHRC1 (collagen triple helix repeat containing 1)
- DAP (death associated protein)
- DYNLL1 (dynein light chain LC8-type 1)
- EIF4EBP1 (eukaryotic translation initiation factor 4E binding protein 1)
- EIF5A (eukaryotic translation initiation factor 5A)
- EPC1 (enhancer of polycomb 1)
- ERO1B (endoplasmic reticulum oxidoreductase 1 beta)
- EVI5 (ecotropic viral integration site 5)
- FAAP100 (FA core complex associated protein 100)
- FARP1 (FERM, ARH/RhoGEF and pleckstrin domain protein 1)
- FBXO11 (F-box protein 11)
- FCER1G (Fc epsilon receptor Ig)
- FKBP10 (FKBP prolyl isomerase 10)
- FUS (FUS DNA/RNA binding protein)
- GNAS (GNAS complex locus)
- GTF2A1 (general transcription factor IIA subunit 1)
- GTF2IRD1 (GTF2I repeat domain containing 1)
- H1-2 (H1.2 linker histone, cluster member)
- H2BC26 (H2B clustered histone 26)
- HDGF (heparin binding growth factor)
- HMGA1 (high mobility group AT-hook 1)
- HPCAL1 (hippocalcin like 1)
- HSBP1 (heat shock factor binding protein 1)
- IL13RA2 (interleukin 13 receptor subunit alpha 2)
- INPP5F (inositol polyphosphate-5-phosphatase F)
- ITGB8 (integrin subunit beta 8)
- KDM6A (lysine demethylase 6A)
- KHDRBS1 (KH RNA binding domain containing, signal transduction associated 1)
- LARP6 (La ribonucleoprotein 6, translational regulator)
- LATS1 (large tumor suppressor kinase 1)
- LMNA (lamin A/C)
- LMTK2 (lemur tail kinase 2)
- LOXL4 (lysyl oxidase like 4)
- LPCAT2 (lysophosphatidylcholine acyltransferase 2)
- LYST (lysosomal trafficking regulator)
- MAGEA4 (MAGE family member A4)
- MAGOH (mago homolog, exon junction complex subunit)
- MANBAL (mannosidase beta like)
- MANSC1 (MANSC domain containing 1)
- MAPK1IP1L (mitogen-activated protein kinase 1 interacting protein 1 like)
- MELTF (melanotransferrin)
- METTL2A (methyltransferase 2A, tRNA N3-cytidine)
- MOCOS (molybdenum cofactor sulfurase)
- MRPL12 (mitochondrial ribosomal protein L12)
- MT2A (metallothionein 2A)
- MTAP (methylthioadenosine phosphorylase)
- MYL6B (myosin light chain 6B)
- NDEL1 (nudE neurodevelopment protein 1 like 1)
- NES (nestin)
- NHSL1 (NHS like 1)
- NUCKS1 (nuclear casein kinase and cyclin dependent kinase substrate 1)
- OSBPL10 (oxysterol binding protein like 10)
- PDLIM4 (PDZ and LIM domain 4)
- PHC2 (polyhomeotic homolog 2)
- PHF12 (PHD finger protein 12)
- PHF21A (PHD finger protein 21A)
- PLOD3 (procollagen-lysine,2-oxoglutarate 5-dioxygenase 3)
- PLXNA2 (plexin A2)
- POLI (DNA polymerase iota)
- PRAF2 (PRA1 domain family member 2)
- PREP (prolyl endopeptidase)
- PRKCSH (PRKCSH beta subunit of glucosidase II)
- PTMS (parathymosin)
- PYGB (glycogen phosphorylase B)
- R3HDM4 (R3H domain containing 4)
- REST (RE1 silencing transcription factor)
- RGL2 (ral guanine nucleotide dissociation stimulator like 2)
- RPL6 (ribosomal protein L6)
- RPLP0 (ribosomal protein lateral stalk subunit P0)
- RPLP1 (ribosomal protein lateral stalk subunit P1)
- RPLP2 (ribosomal protein lateral stalk subunit P2)
- RPS13 (ribosomal protein S13)
- RPS15 (ribosomal protein S15)
- RPS19 (ribosomal protein S19)
- S100A1 (S100 calcium binding protein A1)
- S100B (S100 calcium binding protein B)
- SCAMP3 (secretory carrier membrane protein 3)
- SDF2 (stromal cell derived factor 2)
- SENP6 (SUMO specific peptidase 6)
- SERBP1 (SERPINE1 mRNA binding protein 1)
- SH3BGRL3 (SH3 domain binding glutamate rich protein like 3)
- SH3PXD2A (SH3 and PX domains 2A)
- SHROOM3 (shroom family member 3)
- SIK2 (salt inducible kinase 2)
- SLC26A2 (solute carrier family 26 member 2)
- SLC37A4 (solute carrier family 37 member 4)
- SLC4A7 (solute carrier family 4 member 7)
- SMUG1 (single-strand-selective monofunctional uracil-DNA glycosylase 1)
- SNX14 (sorting nexin 14)
- SOD3 (superoxide dismutase 3)
- SOX10 (SRY-box transcription factor 10)
- SPATS2L (spermatogenesis associated serine rich 2 like)
- SPICE1 (spindle and centriole associated protein 1)
- SPRY4 (sprouty RTK signaling antagonist 4)
- SREBF2 (sterol regulatory element binding transcription factor 2)
- STARD13 (StAR related lipid transfer domain containing 13)
- STOML2 (stomatin like 2)
- STRA6 (signaling receptor and transporter of retinol STRA6)
- SYNM (synemin)
- TBX3 (T-box transcription factor 3)
- THEM4 (thioesterase superfamily member 4)
- TMEM128 (transmembrane protein 128)
- TNRC18 (trinucleotide repeat containing 18)
- TNRC6C (trinucleotide repeat containing adaptor 6C)
- TOMM22 (translocase of outer mitochondrial membrane 22)
- TOMM6 (translocase of outer mitochondrial membrane 6)
- TOMM7 (translocase of outer mitochondrial membrane 7)
- TPCN1 (two pore segment channel 1)
- TRAF4 (TNF receptor associated factor 4)
- TRERF1 (transcriptional regulating factor 1)
- TTC21B (tetratricopeptide repeat domain 21B)
- TUSC3 (tumor suppressor candidate 3)
- UBXN6 (UBX domain protein 6)
- UQCRFS1 (ubiquinol-cytochrome c reductase, Rieske iron-sulfur polypeptide 1)
- USP40 (ubiquitin specific peptidase 40)
- VIM (vimentin)
- WNK4 (WNK lysine deficient protein kinase 4)
- YIPF2 (Yip1 domain family member 2)
- ZBTB2 (zinc finger and BTB domain containing 2)
